Gene list: Benign Congenital Hypotonia
Species: Homo sapiens
Database: Harmonizome dataset DisGeNET Gene-Disease Associations
Link: https://www.disgenet.org/browser/0/1/0/C0343239
Set type: disease
Association: gene-disease associations curated from genetic association studies
Measurement: genetic association by data aggregation from genome-wide association and other genetic association studies

Genes (11):
- MTM1 (myotubularin 1)
- MAGEL2 (MAGE family member L2)
- LAMA2 (laminin subunit alpha 2)
- SCO2 (synthesis of cytochrome C oxidase 2)
- SLC3A1 (solute carrier family 3 member 1)
- RYR1 (ryanodine receptor 1)
- CLCN4 (Cl-/H+ antiporter 4)
- PREPL (prolyl endopeptidase like)
- HSD17B4 (hydroxysteroid 17-beta dehydrogenase 4)
- SLC16A2 (solute carrier family 16 member 2)
- MECP2 (methyl-CpG binding protein 2)
